Organism: Homo sapiens
Source: Harmonizome dataset DisGeNET Gene-Disease Associations
Set type: disease
Association: gene-disease associations curated from genetic association studies
Measurement: genetic association by data aggregation from genome-wide association and other genetic association studies

Genes (16):
- GJB3 (gap junction protein beta 3)
- GJB4 (gap junction protein beta 4)
- ATP7A (ATPase copper transporting alpha)
- HSPA4 (heat shock protein family A (Hsp70) member 4)
- AP1S1 (adaptor related protein complex 1 subunit sigma 1)
- CCS (copper chaperone for superoxide dismutase)
- LOXL2 (lysyl oxidase like 2)
- KRT83 (keratin 83)
- IL17A (interleukin 17A)
- ELOVL4 (ELOVL fatty acid elongase 4)
- LORICRIN (loricrin cornified envelope precursor protein)
- GJA1 (gap junction protein alpha 1)
- TRPM4 (transient receptor potential cation channel subfamily M member 4)
- SMIM12 (small integral membrane protein 12)
- FAM111B (FAM111 trypsin like peptidase B)
- KDSR (3-ketodihydrosphingosine reductase)

Gene list: Erythrokeratodermia Variabilis
OMIM mapping confirmed by DO. [SN]. (Human Disease Ontology, DOID_0050467)
Link: https://www.disgenet.org/browser/0/1/0/C0265961
